purine nucleoside metabolic process
Mus musculus, Gene Ontology annotations

The chemical reactions and pathways involving one of a family of organic molecules consisting of a purine base covalently bonded to a sugar ribose (a ribonucleoside) or deoxyribose (a deoxyribonucleoside).

Identifier: GO:0042278
Synonyms: purine nucleoside metabolism
Parent terms: is a nucleoside metabolic process; is a purine-containing compound metabolic process
Child terms with annotated genes: purine nucleoside catabolic process (11); purine nucleoside biosynthetic process (9); purine deoxyribonucleoside metabolic process (8); purine ribonucleoside metabolic process (33)
Aspect: biological process
Evidence codes: IBA biological aspect of ancestor; IC inferred by curator; IDA direct assay; IEA electronic annotation; IMP mutant phenotype; ISO sequence orthology; ISS sequence or structural similarity

Genes annotated directly (4):
- Macrod1 (mono-ADP ribosylhydrolase 1): involved in, IBA; IEA; ISO
- Pnp (purine-nucleoside phosphorylase): acts upstream of or within, IDA (occurs in enucleate erythrocyte) PMID:109081; IC PMID:1235912; IDA PMID:1374046; IMP (occurs in enucleate erythrocyte) PMID:1664183; 23 more
- Macrod2 (mono-ADP ribosylhydrolase 2): involved in, IBA; IEA; ISO
- Oard1 (O-acyl-ADP-ribose deacylase 1): involved in, ISS; IBA; IEA; ISO

Further genes annotated to more specific terms (36):
- Nt5c3 (5'-nucleotidase, cytosolic III)
- Hprt1 (hypoxanthine phosphoribosyltransferase 1)
- Gnmt (glycine N-methyltransferase)
- Enoph1 (enolase-phosphatase 1)
- Adi1 (acireductone dioxygenase 1)
- Ahcyl2 (S-adenosylhomocysteine hydrolase-like 2)
- Urad (ureidoimidazoline (2-oxo-4-hydroxy-4-carboxy-5) decarboxylase)
- Nt5c1a (5'-nucleotidase, cytosolic IA)
- Bloc1s6 (biogenesis of lysosomal organelles complex-1, subunit 6, pallidin)
- Nudt1 (nudix hydrolase 1)
- Nt5c2 (5'-nucleotidase, cytosolic II)
- Mtap (methylthioadenosine phosphorylase)
- Gda (guanine deaminase)
- Acp3 (acid phosphatase 3)
- Nt5e (5' nucleotidase, ecto)
- Uox (urate oxidase)
- Adss1 (adenylosuccinate synthase 1)
- Xdh (xanthine dehydrogenase)
- Mapda (N6-Methyl-AMP deaminase)
- Ak1 (adenylate kinase 1)
- Adk (adenosine kinase)
- Pnp2 (purine-nucleoside phosphorylase 2)
- Mri1 (methylthioribose-1-phosphate isomerase 1)
- Enpp4 (ectonucleotide pyrophosphatase/phosphodiesterase 4)
- Pgm2 (phosphoglucomutase 2)
- Mtrr (5-methyltetrahydrofolate-homocysteine methyltransferase reductase)
- Nt5c1b (5'-nucleotidase, cytosolic IB)
- Ada (adenosine deaminase)
- Ptgdr (prostaglandin D receptor)
- Ahcy (S-adenosylhomocysteine hydrolase)
- Ahcyl1 (S-adenosylhomocysteine hydrolase-like 1)
- Urah (urate (5-hydroxyiso-) hydrolase)
- Aprt (adenine phosphoribosyl transferase)
- Icmt (isoprenylcysteine carboxyl methyltransferase)
- Dguok (deoxyguanosine kinase)
- Apip (APAF1 interacting protein)
